Organism: Homo sapiens
Source: Enrichr library DepMap CRISPR GeneDependency CellLines 2023
Set type: genes whose CRISPR knockout reduces the fitness of a cancer cell line
Resource: https://depmap.org/

Genes (289):
DNLZ, OST4, EPOP, TUBB4B, MYBL2, ZFP36L1, LRRC37A3, UFC1, SEPHS2, NSMCE2, IDH3A, PPIAL4G, SCRT1, TADA2A, NDUFA13, SNRNP48, LLPH, PRUNE1, RSAD1, FASN, CPD, CASC3, RHOA, AQP7, WARS2,
FAM168A, RBM10, DLST, RASGRP2, TPRKB, INTS15, ALG8, MRPL48, MRPL47, ARHGEF7, CDC25A, ATXN10, ARID2, PARS2, SPTSSA, INS, MAF1, UNC50, OR10A4, NDE1, RFK, RRAGC, THAP5, DPM3, MRPS35,
DSCC1, ABHD17A, DUXA, C19orf25, EIF5B, ADSS2, VTI1B, ATP5MG, BAP1, POM121, UBIAD1, DPH1, RANBP1, UQCR11, WDR86, STN1, KCNJ9, LENG8, RPP25L, SSBP1, CEP55, MRPL58, SOWAHC, LENG1, PLEKHM1,
ASCC3, TMEM242, SLC3A2, GOLGA6D, AARS2, UBA6, NSMCE1, MGAT1, PIK3CA, TNFRSF8, PKN2, BBLN, TUBG2, TBL1XR1, KCTD10, RELA, HAPLN2, FPGS, DDX1, PNISR, GOLGA8R, ZNF730, CTC1, ITPK1, GOLGA8N,
ACACA, PTK2, JMJD6, COIL, QRSL1, ZC3H13, PSTK, ILK, CAB39, ZNF143, OR8A1, MBTPS2, NFE2L3, ALX3, KIAA1143, GART, XRCC2, VPS45, DPH2, H2AC8, CERS2, OR4C46, ATRN, ASH2L, HSF1,
TRMT10C, VCL, KRTAP5-3, VOPP1, THRAP3, C1QBP, KRTAP10-9, ELMO2, TNPO1, FOXL2, HJV, NASP, PGM3, TMEM230, TAF1D, TEKT4, PIK3R4, SDHAF2, DHX35, CHTF8, NACA2, C1orf122, IMPDH2, EFNA3, SDHAF1,
COA5, POGZ, SYNCRIP, DCTN1, FBLIM1, VPS53, ASF1B, ALG5, TLN1, SLC7A5, SDHA, ALG10B, NCKAP1, SMARCD1, GET4, SCNM1, SLC4A7, RAB7A, FAM171A2, MLX, USP18, RHOF, CITED4, SLC25A38, CTAGE9,
YME1L1, DDN, CHCHD5, KPNA2, ACSL3, PI4KB, SPTLC2, NDUFB4, TOR2A, C1QTNF4, UCHL5, NDUFS2, MRPS26, GGTLC1, SCAF11, ENSA, UMPS, DPM2, TRIM28, MZT2A, WASF2, SRSF9, DOLPP1, LIAS, RSPH9,
PYURF, MTHFD1, LSM12, SNAP29, GMNN, COASY, EGR2, RNF31, ANKRD35, RTRAF, KDM8, NAMPT, ANKRD11, TFAP4, TRAF2, CDS2, MRPS18B, ARHGAP11A, ARPC2, CNN2, GET1, IKBKG, SETD5, FOSL1, COG7,
TMEM41B, CIRSR, OR4K1, H3C11, XAGE3, SEPTIN9, H2BC26, PAK2, TEN1, ITGAV, YEATS2, BCAR1, WDR73, BIRC6, TSPYL5, EDC4, VPS52, GPAT2, STAMBP, C17orf58, ENDOG, CAMLG, SLC2A1, CCP110, AKIRIN1,
EIF3L, BRD2, C9orf78, ATP5ME, VPS54, ZFC3H1, SETD2, PTBP1, SLC39A10, SHOC2, HMGN1, PXN, THEM5, COG4, MRPS27, GLRX3, IPPK, CDC25B, EXOC8, EIF5AL1, MBTD1, RB1CC1, SMARCA4, PFAS, TGFBR1,
ZNF217, RARS2, LGALS9B, GOLT1B, NUP188, CDK5RAP3, SDHB, BRAT1, H3-4, MGRN1, PTGES3, PCNT, VPS4A, UGP2

Gene set: CCLF PEDS 0008 T
